# immune dysregulation-polyendocrinopathy-enteropathy-X-linked syndrome

Organism: Homo sapiens
Source: GenCC gene-disease validity submissions

Genes (1):
- FOXP3 (forkhead box P3): definitive (x-linked, ClinGen) PMID:2053595 PMID:11120765; strong (x-linked, Genomics England PanelApp); strong (x-linked, Labcorp Genetics (formerly Invitae)) PMID:11137992 PMID:11137993; supportive (x-linked, Orphanet) PMID:11137993; 3 more

Identifier: MONDO:0010580
